# peptic ulcer disease

Organism: Homo sapiens
Source: Alliance of Genome Resources disease annotations
Evidence codes: IAGP association of genotype and phenotype; IEA electronic annotation; IEP expression pattern

Ulcer that occurs in the regions of the GASTROINTESTINAL TRACT which come into contact with GASTRIC JUICE containing PEPSIN and GASTRIC ACID. It occurs when there are defects in the MUCOSA barrier. The common forms of peptic ulcers are associated with HELICOBACTER PYLORI and the consumption of nonsteroidal anti-inflammatory drugs (NSAIDS).

Associated genes (8):
- HPGD (15-hydroxyprostaglandin dehydrogenase): marker via orthology, IEA based on Hpgd (Rno)
- HLA-DRB1 (major histocompatibility complex, class II, DR beta 1): implicated, IAGP PMID:20405713
- IL33 (interleukin 33): implicated, IAGP PMID:31491552
- GSR (glutathione-disulfide reductase): marker via orthology, IEA based on Gsr (Rno)
- CNR1 (cannabinoid receptor 1): implicated via orthology, IEA based on Cnr1 (Rno)
- CYP2C19 (cytochrome P450 family 2 subfamily C member 19): implicated, IAGP PMID:23267857; IAGP PMID:9867757
- HMOX1 (heme oxygenase 1): implicated via orthology, IEA based on Hmox1 (Rno)
- IL27 (interleukin 27): marker, IEP PMID:21791025

Further genes annotated to more specific terms (62):
ACO1, ADA, AGT, ALB, ANGPT1, ANGPT2, BAD, BCL2, BCL2L1, BMP4, CASP3, CAT, CBLIF, CCL5, CFTR, CLDN3, CLDN4, COL18A1, EGF, EGFR, F11R, F13A1, FAS, FASLG, FGF2,
FOS, FOXO4, HRH3, IDUA, IGF1R, IL13, IL25, IL5, MAPK1, MAPK3, MIR223, MIR29A, MMP13, MMP2, MMP3, MMP9, MUC5AC, MUC6, NOS3, OXT, OXTR, PSMB9, PTGER1, PTGES, PTGS2,
SLC11A2, SST, STAT3, TEK, TFF1, TFRC, TIMP1, TJP1, TNF, TRPV1, VDR, VEGFA

Identifier: DOID:750
Synonyms: acute peptic ulcer with hemorrhage; acute peptic ulcer with hemorrhage and perforation; acute peptic ulcer without hemorrhage and without perforation; gastroduodenal ulcer; gastroduodenal ulcers; marginal ulcer
Parent terms: is a duodenum disease; is a stomach disease; is a Ulcer
Child terms with annotated genes: Zollinger-Ellison syndrome (3); gastric ulcer (39); peptic esophagitis (15); duodenal ulcer (7)
